dGTP diphosphatase activity
Mus musculus, Gene Ontology annotations

Catalysis of the reaction: dGTP + H2O = dGMP + H+ + diphosphate.

Identifier: GO:0036217
Synonyms: 2'-deoxyguanosine 5'-triphosphate diphosphohydrolase; dGTP pyrophosphatase activity
Parent terms: is a nucleoside triphosphate diphosphatase activity
Aspect: molecular function
Evidence codes: IEA electronic annotation; ISO sequence orthology; ISS sequence or structural similarity

Genes annotated directly (1):
- Nudt15 (nudix hydrolase 15): enables, ISS; IEA; ISO
